Organism: Caenorhabditis elegans
Source: WormEnrichr library GO Biological Process AutoRIF Predicted zscore
Set type: genes predicted for the term from their co-expression with genes already linked to it

Genes (200):
aap-1, aars-1, akap-17A, ani-2, apc-1, athp-2, B0041.8, B0491.6, B0511.12, bath-34, bath-7, baz-2, bltp-2, brf-1, C03E10.3, C17H11.2, C27F2.9, C34C12.1, C34C12.2, C41D11.3, C47G2.4, C50B6.3, cah-1, cdk-11.1, cdk-5,
cdk-8, cec-3, ced-4, ceh-92, cfp-1, cids-2, clk-2, cls-3, cogc-2, cpf-1, D2005.4, D2030.7, daf-4, depd-5, dip-2, dog-1, dpy-21, dpy-28, duo-2, ears-2, egl-27, ekl-6, eri-1, exo-1, exoc-7,
F09E5.10, F21F3.4, F23H11.2, F25B4.3, F25H2.12, F49E8.7, F52C6.3, F54B3.1, F54D5.2, F54D5.9, fan-1, fbxa-129, fbxa-198, fbxa-217, fbxa-94, fntb-1, fubl-4, gex-3, gid-1, gldi-8, gro-1, hda-6, ints-11, ints-2, ints-4,
inx-14, inx-7, jmjd-4, K06B9.4, lag-1, let-363, lin-59, lipt-1, lst-1, lst-6, lsy-12, M03D4.5, madf-8, mafr-1, melo-2, mes-6, met-2, mig-38, mtm-3, mtm-6, mut-15, nfi-1, nhr-20, nhr-71, nol-9,
nop-1, nra-1, nrde-1, nurf-1, osm-3, pcaf-1, pde-12, pdtf-1, phkb-1, pir-2, pis-1, polk-1, polq-1, prp-8, R05D3.12, R05D3.8, R06C7.2, R11D1.1, rbg-1, rde-10, rec-1, rig-4, rme-6, rpap-2, rpb-2,
rpi-2, rrf-3, rsa-1, rsa-2, secs-1, smk-1, smu-1, sna-1, snpc-1.1, snpc-1.4, snpc-3.4, snpc-4, spr-5, srgp-1, supr-1, sur-2, syx-16, T04C9.1, T07F8.1, T09B9.1, T10E9.2, T16G12.6, T25B9.8, T28B11.1, tads-1,
taf-1, tag-124, tbck-1, tol-1, tra-2, trm-1, trpp-10, trr-1, ttc-17, tut-2, ubc-6, unc-26, unc-40, uncp-18, use-1, uvs-1, vab-1, viln-1, vps-16, vps-33.2, vps-51, vps-8, W05H9.2, W06A11.4, W07E6.5,
wdfy-3, wht-2, xpo-1, Y105C5A.21, Y17G9B.8, Y34D9A.3, Y37H9A.4, Y39B6A.43, Y47H9C.9, Y53G8AL.1, Y54E2A.8, Y55F3AM.9, Y57A10A.4, Y57G11C.18, Y60A3A.11, Y61A9LA.12, Y79H2A.3, ythc-2, zfp-1, ZK1236.1, ZK1307.7, ZK524.4, znf-236, ztf-18, ztf-3

Gene list: regulation of multicellular organism growth (GO:0040014)
